Organism: Homo sapiens
Source: Rat Genome Database disease ontology annotations
Evidence codes: IAGP association of genotype and phenotype

Genes annotated directly (1):
- TOE1 (target of EGR1, exonuclease): IAGP from ClinVar; IAGP from OMIM; IAGP from ClinVar PMID:17576681; 3 more

Disease: pontocerebellar hypoplasia type 7
A pontocerebellar hypoplasia that is characterized by delayed psychomotor development, hypotonia, gonadal abnormalities and respiratory failure, has material basis in autosomal recessive mutation in the TOE1 gene.
Identifier: DOID:0060276
Synonyms: PCH7
Parent terms: is a pontocerebellar hypoplasia
